epithelial-mesenchymal cell signaling
Homo sapiens, Gene Ontology annotations

Any process that results in the transfer of information from an epithelial cell to a mesenchymal cell where it is interpreted.

Identifier: GO:0060684
Synonyms: epithelial-mesenchymal cell signalling
Parent terms: is a cell-cell signaling
Child terms with annotated genes: regulation of branching involved in salivary gland morphogenesis by epithelial-mesenchymal signaling (1)
Aspect: biological process
Evidence codes: IDA direct assay

Genes annotated directly (1):
- SHH (sonic hedgehog signaling molecule): acts upstream of or within, IDA (part of prostate gland development) PMID:12221011

Further genes annotated to more specific terms (1):
- PDGFA (platelet derived growth factor subunit A)
